Phenotype: aortic arch 4
Organism: Danio rerio
Source: ZFIN single-gene phenotypes, by affected structure or process
Aspect: zebrafish anatomy
Aortic arch that is part of pharyngeal arch 4. The paired aortic arch 4 arteries branch directly from the ventral aorta to the lateral dorsal aorta, and are retained as the branchial arteries providing circulation through the gills in the adult.
Identifier: ZFA:0005008
Synonyms: AA4
Parent terms: is a anatomical entity; is a aortic arch; part of pharyngeal arch 4

Genes whose perturbation gives this phenotype (2):
- tcf21 (transcription factor 21): (blood vessel lumenization decreased occurrence) tcf21<sk1/sk1>; fb7Tg; s896Tg ZDB-PUB-151228-1; (decreased amount) tcf21<sk1/sk1>; fb7Tg; s896Tg ZDB-PUB-151228-1
- stat4 (signal transducer and activator of transcription 4): (has fewer parts of type aortic arch 4 blood vessel endothelial cell) stat4<zf2070/zf2070>; y7Tg ZDB-PUB-170304-2; (vasculogenesis decreased occurrence) stat4<zf2070/zf2070> ZDB-PUB-170304-2; (decreased length) stat4<zf2070/zf2070> ZDB-PUB-170304-2; 10 more
